Organism: Homo sapiens
Source: ChEA3 tissue library, fibroblast
Content: genes co-expressed with the factor in samples of this tissue

Co-expressed genes (300):
TBX2, TRPA1, HIPK2, ABCC4, RELN, PLAU, LTBP1, CAPN2, ELFN2, LPAR1, HGF, IL4R, PDE5A, QSOX1, DKK3, THSD4, GALNT5, MGAT5, ARHGEF28, TOR4A, CCDC50, CPED1, ITPRID2, DENND3, CCDC68,
PLAT, KLHL5, C10orf55, DLL4, MCAM, RIPOR3, P3H2, COTL1, NPTX1, SLC14A1, DNAH5, SMAD3, RBMS2, DRP2, SGIP1, EPB41L2, F2R, ABCC1, MTND4LP30, PLEKHO1, HBE1, WLS, NLRP1, SMURF2, ABHD12,
CHRM2, FMN1, NALF1, SH2D5, FOXF1, EPHB2, GPR37, ADAM9, LRCH4, ASPH, PVR, SEMA3F, PHLDA1, LYPD1, GAS6, FZD6, HOXB3, SCARA3, FAM107B, PTPRK, GPC1, FOSL1, TBXAS1, CSRP1, NEO1,
KCNF1, SLC4A4, ZNF469, PXDN, SLC39A13, TM4SF1, CCND1, F3, MSN, IRS1, SCN9A, OR51M1, SHC1, TMTC1, SFRP1, TCF21, FGF5, SERINC2, ACTN1, ETS2, CD4, TRHDE, G6PD, COL6A3, NR2F1,
CSDC2, ABLIM3, TSLP, BDKRB1, COL4A5, RASA3, CADM1, PFKP, EHD1, PTGER2, IGFBP5, MAP3K5, HBBP1, TNFRSF12A, ALCAM, STK39, KIFC3, MGLL, CORO2B, SPOCD1, SEC61A1, SLC16A3, PITPNM2, SLC7A2, PALLD,
LRRC8C, RAI1, TMEM200C, ACO1, PRDM8, TPM4, DAP, PDLIM7, SVIL, HOXB6, LTBP4, DENND2A, WFDC1, PPP1R18, FILIP1L, CCND3, ZC3H7B, ADAMTS8, TMEM158, P3H3, NID2, RANGAP1, SLC35B2, NSG1, SHC3,
SHANK1, RRBP1, STEAP3, CLDN1, SMTN, BCAR1, CHPF2, GNAI2, NES, LBH, MICAL2, ADCY6, RP11-632K20.6, EXT1, RNF145, UBE2J2, PDLIM1, ZYX, GPSM1, MYLK, RAI14, MAFK, LIMD1, PHLDB1, MYH9,
CASS4, CHAC1, CDC50A, WFS1, SLC20A2, HOXB2, GNA12, TNFRSF10D, DAPK3, ITGA3, MYO10, CCDC85B, SH3RF3, APBA2, EYA4, ADAM23, PITX1, TPM2, SH3BP4, VAT1L, RAB43, TEK, CLIP2, ANXA6, NIBAN2,
TSPAN4, RER1, RHBDF1, LRRC17, SMURF1, FIBCD1, HMGA1P5, BEND3P2, DLC1, CCDC9B, ELOVL1, GRK5, NEXN, SURF4, CICP8, PCDHGB5, SHB, SCN5A, HSPB1, IKBKG, TOX2, SLITRK6, TUBB6, GPRIN1, PITRM1,
NUMB, TNFAIP1, RASGRF2, TLN1, TPD52L2, LIF, CKAP4, C2CD2, TGM2, OBSCN, SZRD1, STAMBPL1, SCYL1, CAPN1, OR51AB1P, CSPG4, CLU, JCAD, SGSH, SMAP2, EPHA2, PCDHGB1, NHERF2, PTGS1, TRIO,
EGFR, PXN, TGFB1I1, FLNC, EPAS1, RRS1, RPL15P4, TMSB10, STUB1, PERP, GALNT2, MGAT1, FAT1, NEK6, OR10A6, GPR151, FOXC2, CORO1C, ARHGAP22, CPEB2, HOXB5, TUBA1A, ARHGDIA, ANO10, BTN2A1,
ME1, RIC8A, OR7E47P, MEAK7, MAP2K3, ECE1, WDR1, ITGA2, PFN1, MAP4, TAGLN2, MSANTD3, INF2, HEXB, TMED9, TAGLN, C5orf24, RALY, ITGA8, ST3GAL1, TUBB3, SLC38A12, HGS, ASB1, MAGED1

Transcription factor: FOXL1 (forkhead box L1)
